Organism: Nakaseomyces glabratus CBS 138
Source: Gene Ontology annotations
Aspect: molecular function
Evidence codes: IEA electronic annotation

Genes annotated directly (2):
- CAGL0M05049g: enables, IEA
- DCW1: enables, IEA

GO term: mannan endo-1,6-alpha-mannosidase activity
Catalysis of the random hydrolysis of (1->6)-alpha-D-mannosidic linkages in unbranched (1->6)-mannans.
Identifier: GO:0008496
Synonyms: endo-alpha-D-mannosidase activity
Parent terms: is a alpha-mannosidase activity
